# Ketanserin

Organism: Homo sapiens
Source: DSigDB
Evidence: text mining of abstracts

Genes named with it (12):
- MAOB (monoamine oxidase B): PMID 20936688, 23076833, 23076833, 20456331, 19961893, 23665489
- HTR3A (5-hydroxytryptamine receptor 3A): PMID 23756183, 20937000, 23291880, 24597211, 23744434, 23399761
- HTR2B (5-hydroxytryptamine receptor 2B): PMID 21161037, 20969855, 21254590, 20378714, 23344575, 24370737
- DDR2 (discoidin domain receptor tyrosine kinase 2): PMID 23159642, 24341949, 20696140, 24336234, 23030234, 24597211
- HTR2C (5-hydroxytryptamine receptor 2C): PMID 23864045, 23994452, 23913301, 22094071, 20719859, 21660445
- HTR4 (5-hydroxytryptamine receptor 4): PMID 20646613, 23390031, 21683793, 21839779, 23824248, 24780897
- HTT (huntingtin): PMID 22804971, 20696140, 21871486, 22609381, 23219987
- SLC6A3 (solute carrier family 6 member 3): PMID 22804971, 23201351, 24012617, 20118542, 23219987
- BDNF-AS (BDNF antisense RNA): PMID 21627639, 24341949, 24889602, 20047714, 20047714
- CD52 (CD52 molecule): PMID 21514998, 21276431, 23454177, 20969855, 20884760, 20936688
- HTR2A (5-hydroxytryptamine receptor 2A): PMID 23390031, 24844635, 23824248, 24780897, 24523680, 23810974
- P2RY2 (purinergic receptor P2Y2): PMID 20625884, 20039957, 22384279, 23430377, 23119095, 24330075
